ARID1A (AT-rich interaction domain 1A) (part 3 of 3)
Homo sapiens, TFLink, small- and large-scale evidence

Targets, continued:
RBM23, RBM25, RBM26, RBM27, RBM28, RBM3, RBM33, RBM34, RBM38, RBM39, RBM4, RBM42, RBM45, RBM47, RBM48, RBM4B, RBM6, RBM8A, RBMS1, RBMXL1, RBP4, RBP5, RBPMS, RBX1, RC3H1,
RC3H2, RCAN1, RCAN3, RCBTB1, RCBTB2, RCCD1, RCHY1, RCL1, RCN2, RCOR1, RCOR2, RCOR3, RDH10, RDH13, RDH14, RDX, RECQL4, RECQL5, REEP3, REEP5, REEP6, REL, RELA, RELCH, RELL1,
RELL2, RELN, REP15, REPIN1, REPS1, RER1, RERE, RESF1, REST, RETREG2, RETSAT, REV1, REV3L, REX1BD, REXO1, REXO4, REXO5, RFC1, RFC2, RFC3, RFESD, RFFL, RFK, RFLNA, RFNG,
RFTN1, RFWD3, RFX1, RFX2, RFX3, RFX4, RFX7, RFX8, RFXANK, RFXAP, RGL1, RGL2, RGL3, RGMB, RGN, RGS12, RGS19, RGS3, RGS5, RGS9, RGS9BP, RHBDD3, RHBDF1, RHBDL1, RHCE,
RHEB, RHEBL1, RHNO1, RHOA, RHOB, RHOBTB1, RHOC, RHOD, RHOF, RHOG, RHOH, RHOQ, RHOT2, RHPN1, RHPN2, RIC1, RIC8A, RIC8B, RICTOR, RIDA, RIF1, RIGI, RILPL1, RILPL2, RIMOC1,
RIMS2, RIN2, RIOK1, RIOK2, RIOK3, RIOX1, RIOX2, RIPK1, RIPK2, RIPOR1, RIT1, RITA1, RLF, RLIM, RLN3, RMC1, RMDN1, RMI1, RMI2, RMND1, RMND5B, RNASE11, RNASE4, RNASEH1, RNASEH2A,
RNASEH2C, RNASEK, RNASEK-C17orf49, RNASET2, RND1, RND2, RNF103, RNF11, RNF111, RNF114, RNF115, RNF121, RNF123, RNF126, RNF13, RNF130, RNF138, RNF139, RNF14, RNF141, RNF144A, RNF149, RNF151, RNF157, RNF166,
RNF167, RNF168, RNF170, RNF181, RNF182, RNF187, RNF19A, RNF19B, RNF207, RNF208, RNF213, RNF214, RNF215, RNF220, RNF224, RNF24, RNF31, RNF34, RNF38, RNF40, RNF41, RNF43, RNF44, RNF5, RNF6,
RNF7, RNF8, RNFT1, RNGTT, RNH1, RNMT, RNPC3, RNPEP, RNPEPL1, RNPS1, RO60, ROBO1, ROCK1, ROCK2, ROGDI, ROM1, ROMO1, RP1, RP9, RPA1, RPA3, RPAIN, RPAP1, RPAP2, RPAP3,
RPF1, RPF2, RPGRIP1L, RPIA, RPL10A, RPL11, RPL12, RPL13, RPL13A, RPL14, RPL15, RPL17, RPL17-C18orf32, RPL18, RPL18A, RPL19, RPL21, RPL22, RPL23, RPL23A, RPL24, RPL26, RPL27, RPL27A, RPL28,
RPL29, RPL3, RPL31, RPL34, RPL35, RPL35A, RPL36, RPL36AL, RPL38, RPL39, RPL3L, RPL41, RPL5, RPL6, RPL7, RPL7A, RPL7L1, RPL8, RPL9, RPLP0, RPLP1, RPLP2, RPN1, RPN2, RPP14,
RPP25L, RPP30, RPP38, RPP40, RPRD1B, RPRD2, RPRM, RPS10, RPS10-NUDT3, RPS11, RPS12, RPS13, RPS14, RPS15, RPS15A, RPS16, RPS17, RPS19, RPS19BP1, RPS2, RPS20, RPS21, RPS24, RPS25, RPS27,
RPS27A, RPS28, RPS29, RPS3, RPS4X, RPS5, RPS6, RPS6KA1, RPS6KA4, RPS6KA5, RPS6KB1, RPS6KB2, RPS6KC1, RPS6KL1, RPS7, RPS8, RPSA, RPTOR, RPUSD1, RPUSD4, RRAGA, RRAGC, RRAS, RRBP1, RREB1,
RRM1, RRM2, RRM2B, RRP1, RRP12, RRP15, RRP8, RRP9, RSAD1, RSBN1, RSBN1L, RSF1, RSL1D1, RSL24D1, RSPH3, RSPRY1, RSRC1, RSRC2, RSRP1, RTCA, RTCB, RTEL1, RTEL1-TNFRSF6B, RTF2, RTKN,
RTKN2, RTL10, RTN2, RTN3, RTN4, RTN4IP1, RTN4RL2, RTRAF, RTTN, RUBCN, RUFY2, RUFY3, RUNDC1, RUNDC3A, RUNX1, RUNX1T1, RUSC2, RUVBL2, RWDD1, RWDD3, RWDD4, RXFP4, RXRB, RXYLT1, RYBP,
RYK, S100A1, S100A10, S100A11, S100A2, S100A4, S100A6, SAA4, SAAL1, SAC3D1, SACK1A, SACK1D, SACK1E, SACK1G, SACM1L, SAE1, SAFB, SALL1, SAMD10, SAMD11, SAMD4A, SAMD4B, SAMD8, SAMHD1, SAMM50,
SAMTOR, SANBR, SAP130, SAP18, SAP30BP, SAP30L, SAPCD2, SARAF, SARNP, SARS1, SARS2, SART1, SART3, SASH1, SASS6, SAT1, SAT2, SATB1, SATB2, SAV1, SAXO1, SAXO5, SAYSD1, SBF1, SBF2,
SBK3, SBNO1, SBNO2, SCAF1, SCAF11, SCAF4, SCAF8, SCAI, SCAMP1, SCAMP2, SCAMP4, SCAMP5, SCAND1, SCAP, SCARA3, SCARB1, SCARB2, SCD, SCFD1, SCFD2, SCHIP1, SCLY, SCMH1, SCML1, SCML2,
SCN1A, SCN1B, SCN9A, SCNM1, SCNN1A, SCNN1D, SCO1, SCO2, SCOC, SCP2, SCRN2, SCRN3, SCRT1, SCYL1, SCYL2, SCYL3, SDC1, SDC2, SDC4, SDCBP, SDCBP2, SDE2, SDF2, SDF2L1, SDF4,
SDHA, SDHAF1, SDHAF2, SDHC, SDHD, SDR39U1, SEC11C, SEC13, SEC14L1, SEC14L5, SEC16A, SEC22A, SEC22B, SEC22C, SEC23B, SEC23IP, SEC24A, SEC24B, SEC24C, SEC24D, SEC31A, SEC61A2, SEC62, SEC63, SECISBP2,
SECISBP2L, SEH1L, SELENOF, SELENOK, SELENOO, SELENOP, SELENOS, SELENOW, SEM1, SEMA3F, SEMA3G, SEMA4B, SEMA4C, SEMA4G, SEMA6A, SEMA6C, SEMA7A, SENP1, SENP3, SENP3-EIF4A1, SENP5, SENP6, SENP7, SEPHS1, SEPHS2,
SEPSECS, SEPTIN1, SEPTIN10, SEPTIN11, SEPTIN2, SEPTIN7, SEPTIN8, SEPTIN9, SERAC1, SERBP1, SERF2, SERINC5, SERP1, SERPINB1, SERPINB6, SERPINB9, SERPINE1, SERPINF1, SERPINI1, SERTAD1, SERTAD2, SERTAD3, SESN1, SESN2, SESTD1,
SET, SETBP1, SETD1A, SETD1B, SETD2, SETD3, SETD4, SETD5, SETD6, SETD9, SETDB1, SETDB2, SETX, SEZ6L2, SF1, SF3A1, SF3A2, SF3B1, SF3B2, SF3B3, SF3B4, SF3B5, SF3B6, SFI1, SFMBT1,
SFPQ, SFR1, SFSWAP, SFT2D1, SFT2D3, SFXN2, SFXN4, SFXN5, SGCE, SGF29, SGK1, SGK2, SGK3, SGMS1, SGMS2, SGO2, SGPL1, SGPP1, SGPP2, SGSM2, SGTA, SH2B1, SH2B2, SH2B3, SH2D4A,
SH2D5, SH2D6, SH3BGR, SH3BGRL2, SH3BP1, SH3BP2, SH3BP4, SH3BP5L, SH3D19, SH3GL1, SH3GLB1, SH3PXD2A, SH3YL1, SHANK2, SHARPIN, SHB, SHBG, SHC1, SHC2, SHF, SHFL, SHH, SHISA5, SHLD1, SHLD2,
SHLD3, SHMT1, SHMT2, SHOC2, SHPK, SHPRH, SHROOM1, SI, SIAE, SIAH1, SIAH2, SIDT2, SIGMAR1, SIK2, SIK3, SIKE1, SIL1, SIM2, SIN3A, SIPA1, SIPA1L3, SIRAL1, SIRT1, SIRT2, SIRT5,
SIRT6, SIVA1, SIX5, SKA1, SKA2, SKA3, SKAP2, SKI, SKIC2, SKIC3, SKIC8, SKIDA1, SKIL, SKP1, SKP2, SLAIN2, SLBP, SLC10A3, SLC10A7, SLC12A2, SLC12A4, SLC12A5, SLC12A6, SLC12A9, SLC13A5,
SLC16A10, SLC16A13, SLC16A3, SLC16A5, SLC16A6, SLC17A5, SLC17A7, SLC17A9, SLC18B1, SLC19A2, SLC1A1, SLC1A4, SLC1A5, SLC20A1, SLC20A2, SLC22A10, SLC22A11, SLC22A23, SLC22A3, SLC22A31, SLC22A4, SLC22A5, SLC24A1, SLC25A1, SLC25A10,
SLC25A11, SLC25A12, SLC25A13, SLC25A15, SLC25A16, SLC25A17, SLC25A18, SLC25A19, SLC25A20, SLC25A22, SLC25A25, SLC25A26, SLC25A28, SLC25A29, SLC25A3, SLC25A30, SLC25A32, SLC25A33, SLC25A35, SLC25A36, SLC25A37, SLC25A39, SLC25A4, SLC25A40, SLC25A42,
SLC25A45, SLC25A51, SLC26A1, SLC26A10P, SLC26A2, SLC26A6, SLC27A5, SLC28A1, SLC29A1, SLC29A2, SLC29A3, SLC2A1, SLC2A10, SLC2A13, SLC2A14, SLC2A4, SLC2A4RG, SLC2A6, SLC2A8, SLC30A1, SLC30A10, SLC30A5, SLC30A6, SLC30A7, SLC31A1,
SLC33A1, SLC33A2, SLC34A1, SLC34A3, SLC35A1, SLC35A4, SLC35A5, SLC35B1, SLC35B2, SLC35B3, SLC35C1, SLC35D1, SLC35D2, SLC35D4, SLC35E1, SLC35E2A, SLC35E3, SLC35F5, SLC35F6, SLC35G2, SLC35G6, SLC35H1, SLC36A4, SLC38A1, SLC38A10,
SLC38A12, SLC38A2, SLC38A3, SLC38A6, SLC38A7, SLC38A9, SLC39A1, SLC39A10, SLC39A11, SLC39A13, SLC39A14, SLC39A3, SLC39A4, SLC39A6, SLC39A9, SLC3A2, SLC41A1, SLC41A3, SLC43A1, SLC43A2, SLC44A1, SLC44A2, SLC44A3, SLC44A4, SLC45A3,
SLC45A4, SLC49A4, SLC4A11, SLC4A1AP, SLC4A2, SLC4A7, SLC50A1, SLC51B, SLC52A3, SLC5A5, SLC5A6, SLC60A2, SLC66A1, SLC66A2, SLC66A3, SLC67A2, SLC68A1, SLC6A4, SLC6A6, SLC6A9, SLC71A1, SLC75A1, SLC7A10, SLC7A11, SLC7A2,
SLC7A5, SLC7A6, SLC7A6OS, SLC7A7, SLC9A1, SLC9A6, SLC9A8, SLC9B1, SLC9D1, SLCO4A1, SLF2, SLFN12, SLIRP, SLK, SLTM, SLX4, SLX4IP, SLX9, SMAD2, SMAD3, SMAD4, SMAD5, SMAD6, SMAD7, SMAP1,
SMAP2, SMARCA1, SMARCA4, SMARCA5, SMARCAD1, SMARCB1, SMARCC1, SMARCC2, SMARCD2, SMARCE1, SMC2, SMC3, SMC4, SMC5, SMC6, SMCHD1, SMCR8, SMDT1, SMG1, SMG5, SMG6, SMG7, SMG8, SMG9, SMIM1,
SMIM10L1, SMIM12, SMIM13, SMIM14, SMIM15, SMIM19, SMIM24, SMIM26, SMIM5, SMIM7, SMLR1, SMNDC1, SMO, SMOC1, SMOX, SMPD1, SMPD2, SMPD4, SMTN, SMU1, SMURF2, SMYD2, SMYD3, SMYD5, SNAI1,
SNAI3, SNAP23, SNAP29, SNAP47, SNAPC1, SNAPC2, SNAPIN, SND1, SNED1, SNF8, SNN, SNORC, SNRK, SNRNP200, SNRNP25, SNRNP40, SNRNP48, SNRNP70, SNRPA, SNRPA1, SNRPB, SNRPC, SNRPD1, SNRPD2, SNRPD3,
SNRPE, SNRPF, SNRPG, SNTA1, SNTB1, SNW1, SNX1, SNX11, SNX13, SNX14, SNX15, SNX16, SNX17, SNX19, SNX2, SNX21, SNX22, SNX25, SNX27, SNX29, SNX3, SNX30, SNX33, SNX5, SNX6,
SNX7, SNX8, SNX9, SOAT1, SOBP, SOCS1, SOCS2, SOCS3, SOCS4, SOCS5, SOCS6, SOCS7, SOD1, SOD2, SON, SORBS1, SOS1, SOS2, SOWAHC, SOX12, SOX18, SOX5, SOX6, SOX7, SOX9,
SP1, SP100, SP140L, SP2, SP3, SP4, SP5, SPA17, SPACA6, SPACA9, SPAG16, SPAG4, SPAG5, SPAG7, SPAG8, SPAG9, SPAST, SPATA1, SPATA12, SPATA2, SPATA20, SPATA24, SPATA2L, SPATA33, SPATA6L,
SPATS2, SPATS2L, SPC24, SPCS1, SPCS2, SPDL1, SPDYC, SPECC1L, SPEF1, SPEN, SPESP1, SPG11, SPG7, SPHK1, SPHK2, SPICE1, SPIDR, SPIN1, SPIN4, SPINDOC, SPINT2, SPIRE1, SPIRE2, SPMIP10, SPMIP4,
SPNS1, SPOP, SPOPL, SPOUT1, SPPL2A, SPPL2B, SPPL3, SPR, SPRED1, SPRED2, SPRING, SPRTN, SPRY1, SPRY2, SPRY4, SPRYD3, SPRYD4, SPRYD7, SPSB1, SPSB2, SPSB3, SPSB4, SPTAN1, SPTBN1, SPTBN4,
SPTLC1, SPTLC2, SPTSSA, SPTY2D1, SQLE, SQSTM1, SRC, SRCAP, SRCIN1, SRD5A1, SREBF1, SREBF2, SREK1, SREK1IP1, SRF, SRFBP1, SRGAP1, SRGAP3, SRI, SRM, SRP14, SRP19, SRP54, SRP68, SRPK1,
SRPK2, SRPRA, SRR, SRRD, SRRM1, SRRM2, SRRM3, SRRM5, SRRT, SRSF1, SRSF10, SRSF11, SRSF2, SRSF3, SRSF4, SRSF5, SRSF6, SRSF7, SRXN1, SS18, SS18L1, SS18L2, SSBP2, SSBP3, SSBP4,
SSH1, SSH2, SSH3, SSNA1, SSR2, SSR3, SSRP1, SSTR5, SSU72, SSX2IP, ST13, ST18, ST20, ST3GAL1, ST3GAL2, ST3GAL4, ST3GAL5, ST3GAL6, ST6GALNAC4, ST6GALNAC6, ST7, ST8SIA1, ST8SIA3, STAG1, STAG2,
STAM, STAM2, STAMBP, STAP1, STAP2, STAR, STARD10, STARD13, STARD3, STARD3NL, STARD4, STARD6, STARD7, STARD9, STAT1, STAT3, STAT5B, STAU1, STAU2, STC2, STEAP2, STEAP3, STIL, STIM1, STIM2,
STIP1, STK10, STK11, STK11IP, STK16, STK24, STK25, STK32C, STK35, STK38, STK38L, STK4, STK40, STKLD1, STMN3, STMP1, STN1, STOM, STON2, STOX1, STPG2, STRADA, STRADB, STRAP, STRBP,
STRIP1, STRIP2, STRN, STRN3, STT3A, STT3B, STUB1, STX10, STX12, STX16, STX16-NPEPL1, STX17, STX18, STX19, STX2, STX3, STX4, STX5, STX6, STX7, STXBP1, STXBP3, STXBP4, STXBP5, STYX,
STYXL1, STYXL2, SUB1, SUCLA2, SUCLG2, SUCO, SUDS3, SUFU, SUGCT, SUGP1, SUGP2, SUGT1, SULT1A2, SULT6B1, SUMF2, SUMO1, SUMO2, SUN1, SUN3, SUOX, SUPT16H, SUPT20H, SUPT3H, SUPT5H, SUPT6H,
SUPT7L, SUPV3L1, SURF4, SUSD1, SUSD3, SUV39H2, SUZ12, SVBP, SWAP70, SWI5, SWSAP1, SWT1, SYAP1, SYCE2, SYCE3, SYDE2, SYF2, SYMPK, SYNCRIP, SYNE1, SYNE2, SYNGR2, SYNGR3, SYNGR4, SYNJ1,
SYNJ2, SYPL1, SYS1, SYS1-DBNDD2, SYT11, SYT12, SYT17, SYT7, SYTL1, SYTL5, SYVN1, SZRD1, SZT2, TAB1, TAB2, TACC1, TACC3, TACO1, TADA1, TADA3, TAF10, TAF11, TAF12, TAF13, TAF1B,
TAF1D, TAF2, TAF3, TAF4, TAF5, TAF5L, TAF6, TAF6L, TAF7, TAF8, TAF9, TALDO1, TAMM41, TANGO2, TANGO6, TANK, TAOK1, TAOK2, TAOK3, TAPBPL, TAPT1, TARBP1, TARBP2, TARDBP, TARS1,
TARS2, TAS1R1, TASOR, TASOR2, TASP1, TATDN1, TATDN3, TAX1BP3, TBC1D10B, TBC1D10C, TBC1D13, TBC1D14, TBC1D16, TBC1D17, TBC1D19, TBC1D2, TBC1D20, TBC1D22A, TBC1D22B, TBC1D23, TBC1D24, TBC1D25, TBC1D31, TBC1D32, TBC1D4,
TBC1D5, TBC1D7, TBC1D8, TBC1D8B, TBC1D9, TBCA, TBCB, TBCC, TBCCD1, TBCD, TBCE, TBK1, TBL1X, TBL1XR1, TBL2, TBL3, TBP, TBPL1, TBR1, TBX2, TBX3, TBX6, TBXAS1, TCAF1, TCAIM,
TCEA1, TCEA2, TCEA3, TCEANC, TCEANC2, TCERG1, TCF12, TCF25, TCF3, TCF4, TCF7, TCF7L2, TCFL5, TCHP, TCIRG1, TCP1, TCP11, TCP11L1, TCP11L2, TCTA, TDP1, TDP2, TDRD3, TDRD7, TDRKH,
TDRP, TEAD1, TEAD3, TEAD4, TEC, TECPR1, TECPR2, TECR, TECTA, TEDC1, TEF, TEFM, TELO2, TEN1, TENT2, TENT4A, TENT4B, TENT5A, TENT5B, TEPSIN, TERF1, TERF2IP, TES, TESC, TESK1,
TESK2, TET3, TEX10, TEX2, TEX22, TEX261, TEX36, TEX38, TEX9, TF, TFAP4, TFB1M, TFB2M, TFCP2, TFE3, TFG, TFIP11, TFPT, TFRC, TGDS, TGFB1, TGFBR2, TGFBRAP1, TGIF1, TGIF2,
TGIF2-RAB5IF, TGOLN2, TGS1, THADA, THAP1, THAP10, THAP11, THAP12, THAP2, THAP4, THAP5, THAP6, THAP7, THAP8, THAP9, THBS1, THBS3, THBS4, THEM4, THEM6, THNSL1, THOC1, THOC3, THOC5, THOC6,
THOC7, THOP1, THRAP3, THSD8, THTPA, THUMPD1, THUMPD2, THUMPD3, TIA1, TIAL1, TICAM1, TIGD1, TIGD2, TIGD3, TIGD4, TIGD5, TIGD6, TIMCC, TIMELESS, TIMM10, TIMM10B, TIMM13, TIMM17A, TIMM21, TIMM22,
TIMM29, TIMM44, TIMM50, TIMM8B, TIMM9, TIMMDC1, TIMP2, TINAGL1, TINF2, TIPARP, TIPE1, TIPIN, TIPRL, TIRAP, TJAP1, TJP1, TJP2, TK1, TK2, TKFC, TLCD1, TLCD3B, TLCD4, TLCD4-RWDD3, TLE1,
TLE3, TLE4, TLE6, TLK1, TLK2, TLL2, TLN1, TLN2, TLNRD1, TLX2, TM2D1, TM2D2, TM2D3, TM4SF1, TM4SF4, TM4SF5, TM7SF2, TM7SF3, TM9SF1, TM9SF3, TM9SF4, TMA7, TMBIM1, TMBIM4, TMBIM6,
TMC1, TMC4, TMC7, TMC8, TMCC1, TMCO1, TMCO6, TMED1, TMED10, TMED2, TMED3, TMED4, TMED5, TMED8, TMED9, TMEM100, TMEM102, TMEM106A, TMEM106B, TMEM106C, TMEM107, TMEM115, TMEM116, TMEM117, TMEM120A,
TMEM120B, TMEM123, TMEM126B, TMEM127, TMEM128, TMEM129, TMEM131, TMEM134, TMEM135, TMEM138, TMEM141, TMEM143, TMEM147, TMEM14A, TMEM14B, TMEM14C, TMEM150A, TMEM151A, TMEM160, TMEM161B, TMEM165, TMEM167B, TMEM168, TMEM169, TMEM170B,
TMEM175, TMEM177, TMEM179B, TMEM18, TMEM181, TMEM182, TMEM183A, TMEM184B, TMEM185B, TMEM186, TMEM187, TMEM192, TMEM198, TMEM200B, TMEM201, TMEM203, TMEM205, TMEM208, TMEM212, TMEM214, TMEM219, TMEM222, TMEM223, TMEM230, TMEM232,
TMEM234, TMEM237, TMEM238, TMEM242, TMEM243, TMEM245, TMEM248, TMEM25, TMEM250, TMEM253, TMEM256, TMEM256-PLSCR3, TMEM258, TMEM259, TMEM260, TMEM263, TMEM267, TMEM278, TMEM33, TMEM37, TMEM38A, TMEM39A, TMEM41A, TMEM41B, TMEM42,
TMEM43, TMEM44, TMEM45A, TMEM50B, TMEM51, TMEM52, TMEM53, TMEM59L, TMEM60, TMEM62, TMEM63A, TMEM63B, TMEM64, TMEM65, TMEM68, TMEM69, TMEM70, TMEM79, TMEM80, TMEM87A, TMEM87B, TMEM88, TMEM8B, TMEM9, TMEM97,
TMEM98, TMF1, TMPO, TMPPE, TMPRSS11F, TMPRSS3, TMSB10, TMT1A, TMTC1, TMTC2, TMTC3, TMTC4, TMUB2, TMX1, TMX2, TMX3, TMX4, TNFAIP1, TNFAIP3, TNFAIP8, TNFRSF10B, TNFRSF10D, TNFRSF12A, TNFRSF21, TNFSF13,
TNFSF9, TNIP2, TNKS, TNKS2, TNNC1, TNNC2, TNPO1, TNPO2, TNPO3, TNRC18, TNRC6B, TNRC6C, TNS2, TOB1, TOB2, TOGARAM1, TOLLIP, TOMM20, TOMM20L, TOMM22, TOMM34, TOMM40L, TOMM6, TOMM70, TONSL,
TOP1, TOP2A, TOP2B, TOP3A, TOP3B, TOP6BL, TOPBP1, TOPORS, TOR1AIP1, TOR1B, TOR4A, TOX4, TP53, TP53BP2, TP53I3, TP53INP1, TP53INP2, TP53RK, TP73, TPBG, TPCN1, TPD52, TPD52L2, TPGS1, TPGS2,
TPM1, TPMT, TPP2, TPPP3, TPR, TPRA1, TPRG1, TPRN, TPST1, TPT1, TPX2, TRA2A, TRA2B, TRABD2B, TRADD, TRAF4, TRAF7, TRAFD1, TRAJ56, TRAJ57, TRAK2, TRAM1, TRAM1L1, TRAM2, TRAP1,
TRAPPC1, TRAPPC10, TRAPPC11, TRAPPC12, TRAPPC13, TRAPPC14, TRAPPC2, TRAPPC2B, TRAPPC2L, TRAPPC3, TRAPPC4, TRAPPC5, TRAPPC6A, TRAPPC6B, TRAPPC9, TRBV30, TRDMT1, TRGV9, TRIAP1, TRIB1, TRIB3, TRIM11, TRIM14, TRIM24, TRIM25,
TRIM26, TRIM28, TRIM29, TRIM3, TRIM32, TRIM33, TRIM35, TRIM37, TRIM4, TRIM41, TRIM46, TRIM47, TRIM52, TRIM54, TRIM65, TRIM66, TRIM67, TRIM7, TRIM71, TRIM8, TRIM9, TRIO, TRIP10, TRIP12, TRIP4,
TRIQK, TRIR, TRIT1, TRMO, TRMT10A, TRMT11, TRMT112, TRMT13, TRMT2A, TRMT5, TRMT6, TRMT61A, TRMT61B, TRNAU1AP, TRNP1, TRPC1, TRPC4AP, TRPM1, TRPM7, TRPM8, TRPS1, TRPT1, TRPV2, TRUB1, TRUB2,
TSC1, TSC22D1, TSC22D2, TSEN15, TSEN2, TSEN34, TSEN54, TSG101, TSGA10, TSHR, TSHZ1, TSKU, TSLIG1, TSLIG2, TSLIG3A, TSLIG3B, TSLIG3C, TSN, TSNARE1, TSNAX, TSNAX-DISC1, TSNAXIP1, TSPAN10, TSPAN14, TSPAN17,
TSPAN31, TSPAN4, TSPAN9, TSPO2, TSPYL1, TSR3, TSSC4, TSSK3, TSSK6, TSTD2, TTBK2, TTC12, TTC16, TTC17, TTC19, TTC21B, TTC23, TTC23L, TTC27, TTC3, TTC31, TTC32, TTC38, TTC39B, TTC4,
TTC6, TTC7A, TTC9C, TTF2, TTI1, TTI2, TTK, TTL, TTLL1, TTLL12, TTLL4, TTLL5, TTLL6, TTLL7, TTPAL, TTYH3, TUBA1B, TUBA1C, TUBA4A, TUBB2A, TUBB3, TUBB4B, TUBD1, TUBG1, TUBG2,
TUBGCP2, TUBGCP3, TUBGCP5, TUBGCP6, TUFM, TUFT1, TULP3, TULP4, TUSC2, TUT1, TUT4, TUT7, TWF1, TWF2, TWNK, TWSG1, TXLNA, TXN, TXN2, TXNDC11, TXNDC16, TXNDC17, TXNDC5, TXNDC9, TXNIP,
TXNL4A, TXNL4B, TXNRD1, TXNRD2, TXNRD3, TYK2, TYMP, TYMS, TYSND1, TYW3, TYW5, TZMP1, U2AF1L4, U2AF2, U2SURP, UACA, UAP1, UAP1L1, UBA2, UBA3, UBA52, UBA6, UBAC1, UBAC2, UBALD1,
UBALD2, UBAP1, UBAP2, UBAP2L, UBB, UBC, UBE2A, UBE2B, UBE2C, UBE2D1, UBE2D2, UBE2D3, UBE2D4, UBE2E3, UBE2F, UBE2F-SCLY, UBE2G1, UBE2H, UBE2I, UBE2J1, UBE2J2, UBE2K, UBE2M, UBE2N, UBE2O,
UBE2Q1, UBE2Q2, UBE2R2, UBE2S, UBE2V1, UBE2V2, UBE2W, UBE2Z, UBE3A, UBE3B, UBE3C, UBE3D, UBE4A, UBE4B, UBFD1, UBIAD1, UBL5, UBL7, UBLCP1, UBN1, UBOX5, UBP1, UBQLN1, UBQLN4, UBR1,
UBR2, UBR3, UBR4, UBR5, UBTD1, UBTD2, UBTF, UBXN1, UBXN11, UBXN2A, UBXN6, UBXN7, UCHL3, UCK1, UCK2, UCKL1, UCP2, UEVLD, UFD1, UFL1, UFM1, UFSP1, UFSP2, UGCG, UGDH,
UGGT1, UGGT2, UGP2, UGT2B10, UGT2B11, UGT2B15, UGT2B17, UGT2B28, UGT2B7, UHMK1, UHRF2, UIMC1, ULK2, ULK3, UMAD1, UMPS, UNC119, UNC119B, UNC13B, UNC13D, UNC45A, UNC50, UNC5B, UNC5CL, UNC80,
UNG, UNK, UNKL, UPF1, UPF2, UPF3A, UPP1, UPP2, UQCC1, UQCC2, UQCC4, UQCC5, UQCC6, UQCR10, UQCR11, UQCRB, UQCRC2, UQCRH, UQCRQ, URB1, URB2, URGCP, URM1, UROD, UROS,
USB1, USE1, USF2, USF3, USH1G, USH2A, USO1, USP1, USP10, USP12, USP14, USP15, USP16, USP17L24, USP18, USP19, USP2, USP20, USP21, USP22, USP24, USP25, USP28, USP3, USP30,
USP31, USP32, USP33, USP34, USP35, USP36, USP37, USP38, USP39, USP40, USP42, USP45, USP47, USP48, USP49, USP5, USP53, USP54, USP6NL, USP7, USP8, USP9X, USPL1, UTP15, UTP18,
UTP20, UTP23, UTP3, UTP4, UTRN, UTS2B, UVSSA, UXS1, UXT, VAC14, VAMP1, VAMP3, VAMP5, VAMP8, VANGL1, VANGL2, VAPA, VAPB, VARS1, VARS2, VASP, VAV2, VAX2, VCF1, VCP,
VCPIP1, VDAC1, VDAC2, VDAC3, VEGFA, VEZF1, VEZT, VGF, VIL1, VIM, VIPAS39, VIRMA, VKORC1, VKORC1L1, VMA12, VMA22, VMAC, VMO1, VMP1, VNN1, VOPP1, VPS11, VPS13A, VPS13B, VPS13C,
VPS16, VPS18, VPS25, VPS26A, VPS26B, VPS26C, VPS28, VPS29, VPS33A, VPS35, VPS36, VPS37A, VPS37B, VPS37C, VPS37D, VPS39, VPS41, VPS45, VPS4A, VPS4B, VPS51, VPS54, VPS72, VPS8, VPS9D1,
VRK3, VRTN, VSIG10, VSNL1, VTA1, VTI1A, VTI1B, VWA1, VWA2, VWA5B2, VWA8, VWCE, WAC, WAPL, WARS2, WASF1, WASF2, WASHC2A, WASHC2C, WASHC4, WASHC5, WASL, WBP1, WBP1L, WBP4,
WDCP, WDFY1, WDFY2, WDFY3, WDHD1, WDR1, WDR11, WDR12, WDR13, WDR18, WDR20, WDR24, WDR25, WDR27, WDR3, WDR31, WDR33, WDR35, WDR37, WDR38, WDR4, WDR41, WDR43, WDR45, WDR45B,
WDR46, WDR47, WDR48, WDR5, WDR55, WDR59, WDR5B, WDR6, WDR62, WDR7, WDR73, WDR74, WDR77, WDR81, WDR82, WDR83, WDR83OS, WDR87, WDR89, WDR90, WDR91, WDR93, WDSUB1, WDTC1, WEE1,
WFDC3, WFIKKN1, WHAMM, WHR1, WHRN, WIPF2, WIPI1, WIPI2, WNK1, WNK4, WNT11, WNT7B, WRAP53, WRAP73, WRN, WRNIP1, WSB1, WSB2, WTAP, WWC1, WWC2, WWC3, WWP1, WWTR1, XBP1,
XIAP, XKR9, XPA, XPC, XPNPEP1, XPNPEP3, XPO1, XPO4, XPO5, XPO6, XPO7, XPOT, XPR1, XRCC1, XRCC2, XRCC3, XRCC4, XRCC5, XRCC6, XRN1, XRN2, XRRA1, XTBD1, XXYLT1, XYLB,
XYLT2, YAF2, YAP1, YARS1, YARS2, YBEY, YBX1, YBX2, YBX3, YDJC, YEATS2, YEATS4, YES1, YIF1A, YIPF2, YIPF3, YIPF4, YIPF5, YIPF7, YJU2, YJU2B, YKT6, YLPM1, YME1L1, YOD1,
YPEL1, YPEL2, YPEL5, YRDC, YTHDC2, YTHDF1, YTHDF2, YTHDF3, YWHAB, YWHAG, YWHAH, YWHAQ, YWHAZ, YY1, YY1AP1, ZBED11, ZBED3, ZBED4, ZBED5, ZBED6, ZBED8, ZBED8L, ZBTB1, ZBTB11, ZBTB14,
ZBTB17, ZBTB18, ZBTB2, ZBTB20, ZBTB21, ZBTB25, ZBTB26, ZBTB3, ZBTB35, ZBTB37, ZBTB38, ZBTB4, ZBTB40, ZBTB41, ZBTB42, ZBTB44, ZBTB46, ZBTB48, ZBTB49, ZBTB5, ZBTB6, ZBTB7A, ZBTB7B, ZBTB8A, ZBTB9,
ZC2HC1C, ZC3H10, ZC3H11A, ZC3H11D, ZC3H12A, ZC3H12C, ZC3H14, ZC3H15, ZC3H18, ZC3H4, ZC3H6, ZC3H7A, ZC3H8, ZC3HAV1, ZC3HC1, ZCCHC10, ZCCHC12, ZCCHC14, ZCCHC17, ZCCHC2, ZCCHC24, ZCCHC4, ZCCHC7, ZCCHC8, ZCCHC9,
ZCRB1, ZCWPW1, ZCWPW2, ZDHHC12, ZDHHC14, ZDHHC16, ZDHHC18, ZDHHC2, ZDHHC20, ZDHHC21, ZDHHC23, ZDHHC24, ZDHHC3, ZDHHC4, ZDHHC5, ZDHHC6, ZDHHC7, ZDHHC8, ZDHHC9, ZEB2, ZER1, ZFAND1, ZFAND2A, ZFAND2B, ZFAND3,
ZFAND4, ZFAND5, ZFAND6, ZFAT, ZFC3H1, ZFHX2, ZFP1, ZFP14, ZFP36, ZFP36L1, ZFP36L2, ZFP62, ZFP64, ZFP69, ZFP69B, ZFP82, ZFP91, ZFP91-CNTF, ZFPL1, ZFPM1, ZFPM2, ZFTA, ZFTRAF1, ZFYVE1, ZFYVE16,
ZFYVE19, ZFYVE21, ZFYVE26, ZFYVE27, ZGPAT, ZGRF1, ZHX1, ZHX1-C8orf76, ZHX2, ZHX3, ZIM2, ZKSCAN1, ZKSCAN2, ZKSCAN4, ZKSCAN5, ZKSCAN8, ZMAT1, ZMAT5, ZMIZ1, ZMIZ2, ZMPSTE24, ZMYM2, ZMYM4, ZMYM5, ZMYM6,
ZMYND12, ZMYND15, ZMYND19, ZMYND8, ZNF10, ZNF101, ZNF106, ZNF112, ZNF12, ZNF121, ZNF133, ZNF138, ZNF14, ZNF140, ZNF142, ZNF146, ZNF148, ZNF160, ZNF165, ZNF174, ZNF18, ZNF180, ZNF181, ZNF184, ZNF189,
ZNF19, ZNF195, ZNF202, ZNF205, ZNF207, ZNF211, ZNF212, ZNF213, ZNF217, ZNF219, ZNF224, ZNF225, ZNF227, ZNF23, ZNF230, ZNF232, ZNF234, ZNF236, ZNF24, ZNF248, ZNF25, ZNF250, ZNF26, ZNF260, ZNF266,
ZNF268, ZNF274, ZNF276, ZNF277, ZNF280D, ZNF282, ZNF283, ZNF286A, ZNF292, ZNF296, ZNF317, ZNF318, ZNF319, ZNF320, ZNF321P, ZNF322, ZNF324, ZNF326, ZNF329, ZNF331, ZNF335, ZNF337, ZNF33B, ZNF34, ZNF341,
ZNF343, ZNF345, ZNF350, ZNF362, ZNF367, ZNF384, ZNF385B, ZNF397, ZNF398, ZNF407, ZNF408, ZNF410, ZNF414, ZNF419, ZNF425, ZNF426, ZNF428, ZNF431, ZNF433, ZNF436, ZNF438, ZNF44, ZNF440, ZNF442, ZNF445,
ZNF45, ZNF451, ZNF460, ZNF461, ZNF471, ZNF473, ZNF48, ZNF483, ZNF487, ZNF488, ZNF496, ZNF497, ZNF503, ZNF507, ZNF511, ZNF511-PRAP1, ZNF512B, ZNF513, ZNF514, ZNF516, ZNF517, ZNF518A, ZNF524, ZNF526, ZNF529,
ZNF530, ZNF540, ZNF546, ZNF547, ZNF549, ZNF551, ZNF552, ZNF554, ZNF555, ZNF556, ZNF558, ZNF561, ZNF562, ZNF563, ZNF564, ZNF565, ZNF566, ZNF567, ZNF57, ZNF570, ZNF572, ZNF574, ZNF576, ZNF579, ZNF580,
ZNF581, ZNF583, ZNF584, ZNF587B, ZNF592, ZNF596, ZNF598, ZNF600, ZNF606, ZNF607, ZNF609, ZNF614, ZNF616, ZNF620, ZNF621, ZNF622, ZNF623, ZNF624, ZNF627, ZNF628, ZNF629, ZNF638, ZNF639, ZNF644, ZNF646,
ZNF652, ZNF653, ZNF654, ZNF655, ZNF664, ZNF668, ZNF669, ZNF670, ZNF670-ZNF695, ZNF672, ZNF687, ZNF689, ZNF691, ZNF692, ZNF696, ZNF697, ZNF7, ZNF70, ZNF703, ZNF706, ZNF709, ZNF710, ZNF713, ZNF740, ZNF747,
ZNF764, ZNF766, ZNF768, ZNF77, ZNF770, ZNF771, ZNF773, ZNF775, ZNF777, ZNF778, ZNF782, ZNF783, ZNF784, ZNF786, ZNF787, ZNF788P, ZNF79, ZNF790, ZNF791, ZNF8, ZNF800, ZNF805, ZNF808, ZNF816, ZNF821,
ZNF823, ZNF827, ZNF830, ZNF836, ZNF837, ZNF839, ZNF84, ZNF843, ZNF850, ZNF852, ZNF860, ZNF865, ZNF875, ZNF878, ZNF891, ZNFX1, ZNHIT1, ZNHIT2, ZNHIT3, ZNRD2, ZNRF1, ZNRF2, ZNRF3, ZP1, ZRANB2,
ZRANB3, ZSCAN10, ZSCAN12, ZSCAN2, ZSCAN21, ZSCAN22, ZSCAN25, ZSCAN29, ZSCAN30, ZSCAN31, ZSCAN32, ZSCAN5A, ZSWIM1, ZSWIM3, ZSWIM4, ZSWIM6, ZSWIM7, ZSWIM8, ZSWIM9, ZWILCH, ZXDC, ZYG11B, ZYX, ZZEF1, ZZZ3
